chromatin binding
Saccharomyces cerevisiae S288C, Gene Ontology annotations

Binding to chromatin, the network of fibers of DNA, protein, and sometimes RNA, that make up the chromosomes of the eukaryotic nucleus during interphase.

Identifier: GO:0003682
Parent terms: is a binding
Child terms with annotated genes: chromatin DNA binding (18); nucleosome binding (30); promoter-specific chromatin binding (9)
Aspect: molecular function
Evidence codes: HDA high-throughput direct assay; IBA biological aspect of ancestor; IC inferred by curator; IDA direct assay; IEA electronic annotation; IGI genetic interaction; IMP mutant phenotype; IPI physical interaction; NAS non-traceable author statement

Genes annotated directly (94):
- TAF9 (chromatin modification protein): enables, IDA PMID:10818000
- IRR1 (cohesin subunit IRR1): enables, IDA PMID:9990856; IBA
- NCB2 (negative cofactor 2 transcription regulator complex subunit NCB2): enables, IDA PMID:18703679
- GBP2 (single-stranded telomeric DNA-binding/mRNA-binding protein): enables, IDA PMID:14769921; IEA
- BDF1 (chromatin-binding protein BDF1): enables, IDA PMID:12620225
- MCM2 (MCM DNA helicase complex subunit MCM2): enables, IDA PMID:10783164; IEA
- CST9 (SUMO ligase CST9): enables, IDA (occurs in chromosome, centromeric region) PMID:23593021; IDA (part of double-strand break repair via homologous recombination; occurs in site of double-strand break) PMID:23593021; IDA PMID:23593021; IMP (occurs in chromosome, centromeric region) PMID:23593021; 1 more
- YCG1 (condensin subunit YCG1): enables, IGI with SMC4 PMID:11864994
- SPP1 (Spp1p): enables, IDA PMID:18845545; IMP PMID:23246437
- NOC3 (Noc3p): enables, IDA PMID:12110182; IBA
- HDA1 (histone deacetylase HDA1): enables, IDA PMID:16415367
- ECO1 (Eco1p): enables, IDA PMID:9990856
- SUS1 (Sus1p): enables, IDA PMID:29598828
- TOS4 (Tos4p): enables, IDA PMID:12464632
- SPT16 (chromatin-remodeling protein SPT16): contributes to, IDA PMID:10413469
- IPI3 (chromatin-binding/pre-rRNA-processing protein IPI3): enables, IDA PMID:22421151
- YCS4 (condensin subunit YCS4): contributes to, IGI with SMC4 PMID:11864994
- YTA7 (chromatin segregase YTA7): enables, IDA PMID:18493054; IDA PMID:19581291; IMP PMID:19581291; IBA
- BRN1 (condensin subunit BRN1): enables, IGI with SMC4 PMID:11864994; IBA
- ORC3 (origin recognition complex subunit 3): enables, IDA PMID:10783164; IDA PMID:9554851
- THO1 (Tho1p): enables, IDA PMID:16738307
- ORC2 (origin recognition complex subunit 2): enables, IPI with UniProtKB:P33993, UniProtKB:P49736 PMID:39271725; IDA PMID:9159120; IDA PMID:9288745
- SMC2 (condensin subunit SMC2): enables, IDA PMID:16055730; IBA
- SPT15 (TATA-binding protein): enables, IDA PMID:19098311
- PDP3 (Pdp3p): enables, IDA PMID:25104842
- TOS8 (Tos8p): enables, IDA PMID:12464632
- RSC1 (RSC subunit protein RSC1): enables, IEA; IBA
- MCM3 (MCM DNA helicase complex subunit MCM3): enables, IDA PMID:9554851
- IMD2 (IMP dehydrogenase IMD2): enables, IDA PMID:20097157
- ELG1 (Elg1p): enables, IDA PMID:18482875
- TAF6 (TATA-binding protein-associated factor TAF6): enables, IDA PMID:10817999
- KTI12 (Kti12p): enables, IDA PMID:15772087
- RIO1 (protein kinase RIO1): enables, IDA (occurs in kinetochore) PMID:30011030
- REC8 (Rec8p): enables, IDA (occurs in chromosome, centromeric region) PMID:23246437; IBA
- SPN1 (transcription factor SPN1): enables, IDA (part of nucleosome assembly) PMID:29300974
- HYP2 (translation elongation factor eIF-5A): enables, HDA PMID:42171687
- ORC1 (origin recognition complex subunit 1): enables, IDA PMID:11168584; IEA
- BRR6 (Brr6p): enables, IDA (part of regulation of transcription by RNA polymerase II) PMID:30133335
- HTL1 (Htl1p): contributes to, IC PMID:12417720
- TAF4 (Taf4p): enables, IDA PMID:12600943
- IPI1 (Ipi1p): enables, IDA PMID:22421151
- HRB1 (mRNA-binding protein): enables, IDA PMID:14769921; IEA
- LIF1 (Lif1p): enables, IDA PMID:10679327
- CLF1 (Clf1p): enables, IDA PMID:11973290
- DHH1 (DExD/H-box ATP-dependent RNA helicase DHH1): enables, IDA PMID:23706738
- ADA2 (chromatin-binding transcription regulator ADA2): enables, IDA PMID:19737915; IBA
- SRC1 (Src1p): enables, IEA
- LSM1 (Lsm1p): enables, IDA PMID:23706738
- CDC45 (DNA replication initiation factor CDC45): enables, IDA PMID:15494305; IDA PMID:9554851; IBA
- HTZ1 (histone H2AZ): enables, IDA PMID:11081628
- FKH1 (forkhead family transcription factor FKH1): enables, IDA PMID:24504085; IEA
- RTT107 (Rtt107p): enables, IDA PMID:17978089
- SLD3 (Sld3p): enables, IDA PMID:11296242
- HDA2 (Hda2p): enables, IDA PMID:16415367
- CDC6 (AAA family ATPase CDC6): enables, IMP PMID:10075735; IDA PMID:9159120; IDA PMID:9288745
- HOP1 (Hop1p): enables, IDA (part of activation of reciprocal meiotic recombination) PMID:38332377; IMP (part of activation of reciprocal meiotic recombination) PMID:38332377
- TAF10 (Taf10p): enables, IDA PMID:10817999
- CDC73 (Cdc73p): enables, IDA PMID:11983171
- NUP170 (Nup170p): enables, IMP (occurs in chromosome, subtelomeric region) PMID:23452847
- CTF4 (chromatin-binding protein CTF4): enables, IDA PMID:20381454; IBA
- GCN4 (amino acid starvation-responsive transcription factor GCN4): enables, IDA PMID:18794364
- HAT1 (histone acetyltransferase catalytic subunit HAT1): enables, IDA (part of double-strand break repair) PMID:16612003
- PAF1 (Paf1p): enables, IDA PMID:11983171; IBA
- RIX1 (Rix1p): enables, IDA PMID:22421151
- SNT2 (DNA-binding E3 ubiquitin-protein ligase SNT2): enables, IEA
- REF2 (RNA-processing protein REF2): enables, IDA PMID:12819204
- FUN30 (DNA-dependent ATPase FUN30): enables, IDA PMID:20075079; IBA
- TAF11 (TATA-binding protein-associated factor TAF11): enables, IDA PMID:10818000
- POB3 (FACT complex subunit POB3): contributes to, IDA PMID:10413469
- TAF2 (transcription initiation factor TFIID subunit TAF2): enables, IDA PMID:10818000; IDA PMID:12600943; IBA
- HEH2 (Heh2p): enables, IEA
- HOG1 (mitogen-activated protein kinase HOG1): enables, IDA (part of cellular response to osmotic stress; has input CDC28) PMID:24508389
- BUR6 (negative cofactor 2 transcription regulator complex subunit BUR6): enables, IDA PMID:18703679
- RSC2 (Rsc2p): enables, IDA PMID:23907388; IEA; IBA
- BYE1 (Bye1p): enables, IDA PMID:24003114
- HDA3 (Hda3p): enables, IDA PMID:16415367; IBA
- SPO11 (DNA topoisomerase (ATP-hydrolyzing)): enables, IDA (occurs in site of double-strand break) PMID:23246437
- ISW2 (DNA translocase): enables, IDA PMID:16227570; IBA
- PAT1 (deadenylation-dependent mRNA-decapping factor PAT1): enables, IDA PMID:23706738
- MCM7 (DNA replication licensing factor MCM7): enables, IDA PMID:9159120; IDA PMID:9288745
- MCM5 (MCM DNA helicase complex subunit MCM5): enables, IDA PMID:10075735; IDA PMID:9159120
- ARP4 (Arp4p): enables, IDA PMID:10436015; IBA
- SUB1 (chromatin-binding transcription coactivator SUB1): enables, IDA PMID:26147804
- DCP2 (decapping enzyme complex catalytic subunit): enables, IDA PMID:23706738
- MCD1 (kleisin alpha): enables, IDA PMID:18614046; IDA PMID:9990856; IBA
- PLM2 (Plm2p): enables, IDA PMID:12464632
- SMC4 (condensin subunit SMC4): enables, IDA PMID:11864994
- SIR3 (chromatin-silencing protein SIR3): enables, IDA PMID:18195043; IEA
- FKH2 (forkhead family transcription factor FKH2): enables, IDA PMID:24504085; IEA
- TAF1 (histone acetyltransferase): enables, IDA PMID:10817999; IDA PMID:10818000; IDA PMID:12600943
- XRN1 (chromatin-binding exonuclease XRN1): enables, IDA PMID:23706738
- TAF3 (Taf3p): enables, IDA PMID:17660549
- TAF12 (Taf12p): enables, IDA PMID:10817999; IDA PMID:12600943
- TAF5 (chromatin modification protein): enables, IDA PMID:12600943

Genes annotated directly: enables, IBA (19):
- RSC4 (Rsc4p)
- IRC5 (putative ATPase)
- ADY3 (Ady3p)
- MHF1 (Mhf1p)
- ARP7 (Arp7p)
- ESA1 (NuA4 histone acetyltransferase complex catalytic subunit ESA1)
- EAF1 (Eaf1p)
- NAP1 (histone chaperone NAP1)
- STH1 (RSC chromatin remodeling complex ATPase subunit STH1)
- SWD2 (WD-repeat containing protein SWD2)
- ISW1 (chromatin-remodeling ATPase ISW1)
- SCC2 (cohesin-loading factor complex subunit SCC2)
- SAS3 (histone acetyltransferase)
- SNF2 (SWI/SNF catalytic subunit SNF2)
- FUN19 (Fun19p)
- CHD1 (chromatin-remodeling ATPase CHD1)
- VPS75 (Vps75p)
- YOR338W (uncharacterized protein)
- POL1 (DNA-directed DNA polymerase alpha catalytic subunit POL1)

Complexes and other annotated entities (9):
- DNA replication factor C complex, ELG1 variant: enables, IDA PMID:23499004
- FUN30 complex: enables, IPI PMID:20075079
- HDA1 histone deacetylase complex: enables, IDA (part of cellular response to starvation; part of regulation of ribosomal protein gene transcription by RNA polymerase II) PMID:40248913
- Nuclear condensin complex: enables, NAS PMID:10811823
- Nuclear meiotic cohesin complex: enables, NAS PMID:20230747
- Nuclear mitotic cohesin complex: enables, NAS PMID:11983169; IDA (part of subtelomeric heterochromatin formation) PMID:30842278; IDA (part of double-strand break repair via homologous recombination) PMID:39482358
- RIX1 complex: enables, IDA PMID:22421151
- RSC chromatin remodelling complex, variant RSC1: enables, NAS PMID:12183366
- RSC chromatin remodelling complex, variant RSC2: enables, NAS PMID:12183366

Further genes annotated to more specific terms (40):
ARP10, ARP5, ARP6, CYC8, DOT5, DPB4, EAF3, GON7, HHO1, HIR1, HIR2, HIR3, HPC2, IOC2, IOC3, KAE1, MLP1, NHP6A, NPL6, NRS1, PAB1, PCC1, PWP1, RAP1, RED1,
RPA190, RTT106, SCM3, SEC28, SFH1, SIR2, SIR4, SPT10, SPT6, SWC3, SWP82, SWR1, TBF1, TDH2, VPS71
